GO term: cellular response to nitrosative stress
Species: Candida albicans SC5314
Database: Gene Ontology annotations
Description: Any process that results in a change in state or activity of a cell (in terms of movement, secretion, enzyme production, gene expression, etc.) as a result of a nitrosative stress stimulus. Nitrosative stress is a state often resulting from exposure to high levels of nitric oxide (NO) or the highly reactive oxidant peroxynitrite, which is produced following interaction of NO with superoxide anions.
Identifier: GO:0071500
Parent terms: is a response to nitrosative stress; is a cellular response to chemical stress
Aspect: biological process
Evidence codes: IBA biological aspect of ancestor; IEA electronic annotation; IEP expression pattern; IMP mutant phenotype

Genes annotated directly (5):
- CAALFM_C502690WA (uncharacterized protein): acts upstream of or within, IEA
- YHB1 (Yhb1p): acts upstream of or within, IEP PMID:19897505; IMP PMID:18083829; IEA | involved in, IBA
- CWT1 (Cwt1p): acts upstream of or within, IMP PMID:22952822
- CTA4 (oleate-activated transcription factor): acts upstream of or within, IMP PMID:18083829
- HOG1 (mitogen-activated protein kinase): acts upstream of or within, IMP PMID:29588408

Genes annotated directly: involved in, IBA (4):
CAALFM_C103870CA, YHB4, CAALFM_C202230CA, YHB5
